# CTC-425O23.2

Organism: Homo sapiens
Source: miEAA, NPInter precursor

microRNAs (2):
- hsa-mir-150
- hsa-mir-24-1
